Organism: Homo sapiens
Source: Probes & Drugs

Targets (7):
- ALDH1A1 (aldehyde dehydrogenase 1 family member A1): biochemical pActivity 4.7
- CYP1A2 (cytochrome P450 family 1 subfamily A member 2): biochemical pActivity 4.8
- CYP2C19 (cytochrome P450 family 2 subfamily C member 19): biochemical pActivity 5.0
- CYP2C9 (cytochrome P450 family 2 subfamily C member 9): biochemical pActivity 5.55
- CYP2D6 (cytochrome P450 family 2 subfamily D member 6 (gene/pseudogene)): biochemical pActivity 4.8
- CYP3A4 (cytochrome P450 family 3 subfamily A member 4): biochemical pActivity 5.25
- RORC (RAR related orphan receptor C): biochemical pActivity 4.5

Compound: PD232355
